nicotinate riboside kinase activity
Homo sapiens, Gene Ontology annotations

Catalysis of the reaction: N-ribosylnicotinate + ATP = ADP + 2 H+ + nicotinate mononucleotide.

Identifier: GO:0061769
Synonyms: nicotinic acid riboside kinase activity; ribosylnicotinate kinase activity; ribosylnicotinic acid kinase activity
Parent terms: is a kinase activity; is a phosphotransferase activity, alcohol group as acceptor
Aspect: molecular function
Evidence codes: EXP inferred from experiment; IBA biological aspect of ancestor; IEA electronic annotation

Genes annotated directly (3):
- NMRK1 (nicotinamide riboside kinase 1): enables, EXP PMID:15137942; EXP PMID:17914902; EXP PMID:8809081; IEA; 1 more
- NMRK2 (nicotinamide riboside kinase 2): enables, EXP PMID:15137942; EXP PMID:17914902; IEA; IBA
- UPRT (uracil phosphoribosyltransferase homolog): enables, IBA
